Organism: Homo sapiens
Source: DSigDB
Evidence: ChEMBL activity

Targets (2):
- IL6R (interleukin 6 receptor)
- IL6ST (interleukin 6 cytokine family signal transducer)

Compound: Bazedoxifene
